Mast cell, Kidney
Homo sapiens, CellMarker 2.0

Cell Ontology: CL:0000097
Papers: Single-cell transcriptomes from human kidneys reveal the cellular identity of renal tumors. Science (New York, N.Y.) 2018 (PMID 30093597) | Urine TNF-α and IL-9 for clinical diagnosis of acute interstitial nephritis. JCI insight 2019 (PMID 31092735) | Harnessing Expressed Single Nucleotide Variation and Single Cell RNA Sequencing To Define Immune Cell Chimerism in the Rejecting Kidney Transplant. Journal of the American Society of Nephrology : JASN 2020 (PMID 32669324) | Single-cell analysis reveals immune landscape in kidneys of patients with chronic transplant rejection. Theranostics 2020 (PMID 32754283) | Molecular characterization of the human kidney interstitium in health and disease. Science advances 2021 (PMID 33568476)
Tissue: Kidney
Condition: normal

Marker genes (123):
- ABCA1 (ATP binding cassette subfamily A member 1): single-cell sequencing (PMID 30093597)
- AC004791.2: single-cell sequencing (PMID 30093597)
- ACSL4 (acyl-CoA synthetase long chain family member 4): single-cell sequencing (PMID 30093597)
- ADCYAP1 (adenylate cyclase activating polypeptide 1): single-cell sequencing (PMID 30093597)
- ADIRF (adipogenesis regulatory factor): single-cell sequencing (PMID 30093597)
- ADRB2 (adrenoceptor beta 2): single-cell sequencing (PMID 30093597)
- ALOX5 (arachidonate 5-lipoxygenase): single-cell sequencing (PMID 30093597)
- ALOX5AP (arachidonate 5-lipoxygenase activating protein): single-cell sequencing (PMID 30093597)
- ANXA4 (annexin A4): single-cell sequencing (PMID 30093597)
- AREG (amphiregulin): single-cell sequencing (PMID 30093597)
- ARHGAP18 (Rho GTPase activating protein 18): single-cell sequencing (PMID 30093597)
- ASAH1 (N-acylsphingosine amidohydrolase 1): single-cell sequencing (PMID 30093597)
- ASIC4 (acid sensing ion channel subunit family member 4): single-cell sequencing (PMID 30093597)
- BACE2 (beta-secretase 2): single-cell sequencing (PMID 30093597)
- BEX1 (brain expressed X-linked 1): single-cell sequencing (PMID 30093597)
- BTK (Bruton tyrosine kinase): single-cell sequencing (PMID 30093597)
- CADPS (calcium dependent secretion activator): single-cell sequencing (PMID 30093597)
- CALB2 (calbindin 2): single-cell sequencing (PMID 30093597)
- CAPG (capping actin protein, gelsolin like): single-cell sequencing (PMID 30093597)
- CAPN3 (calpain 3): single-cell sequencing (PMID 30093597)
- CAVIN2 (caveolae associated protein 2): reported as SDPR; single-cell sequencing (PMID 30093597)
- CCN3 (cellular communication network factor 3): reported as NOV; single-cell sequencing (PMID 30093597)
- CD69 (CD69 molecule): single-cell sequencing (PMID 30093597)
- CD82 (CD82 molecule): single-cell sequencing (PMID 30093597)
- CD9 (CD9 molecule): single-cell sequencing (PMID 30093597)
- CDK15 (cyclin dependent kinase 15): single-cell sequencing (PMID 30093597)
- CLU (clusterin): single-cell sequencing (PMID 30093597)
- CMA1 (chymase 1): single-cell sequencing (PMID 30093597)
- CNRIP1 (cannabinoid receptor interacting protein 1): single-cell sequencing (PMID 30093597)
- COL13A1 (collagen type XIII alpha 1 chain): single-cell sequencing (PMID 30093597)
- CPA3 (carboxypeptidase A3): experiment (PMID 32754283); single-cell sequencing (PMID 30093597)
- CPM (carboxypeptidase M): single-cell sequencing (PMID 30093597)
- CSF1 (colony stimulating factor 1): single-cell sequencing (PMID 30093597)
- CST3 (cystatin C): single-cell sequencing (PMID 30093597)
- CTSG (cathepsin G): experiment (PMID 32754283); single-cell sequencing (PMID 30093597)
- CTTNBP2 (cortactin binding protein 2): single-cell sequencing (PMID 30093597)
- DDX1 (DEAD-box helicase 1): single-cell sequencing (PMID 30093597)
- DHRS9 (dehydrogenase/reductase 9): single-cell sequencing (PMID 30093597)
- DLC1 (DLC1 Rho GTPase activating protein): single-cell sequencing (PMID 30093597)
- EFHC2 (EF-hand domain containing 2): single-cell sequencing (PMID 30093597)
- EGR1 (early growth response 1): single-cell sequencing (PMID 30093597)
- ENPP3 (ectonucleotide pyrophosphatase/phosphodiesterase 3): experiment (PMID 30093597); single-cell sequencing (PMID 30093597)
- FCER1A (Fc epsilon receptor Ia): single-cell sequencing (PMID 30093597)
- FcεRI: experiment (PMID 31092735)
- GATA2 (GATA binding protein 2): single-cell sequencing (PMID 30093597)
- GCSAML (germinal center associated signaling and motility like): single-cell sequencing (PMID 30093597)
- GMPR (guanosine monophosphate reductase): single-cell sequencing (PMID 30093597)
- GPR35 (G protein-coupled receptor 35): single-cell sequencing (PMID 30093597)
- HDC (histidine decarboxylase): experiment (PMID 32754283); single-cell sequencing (PMID 30093597)
- HEY1 (hes related family bHLH transcription factor with YRPW motif 1): single-cell sequencing (PMID 30093597)
- HMGCS2 (3-hydroxy-3-methylglutaryl-CoA synthase 2): single-cell sequencing (PMID 30093597)
- HPGD (15-hydroxyprostaglandin dehydrogenase): single-cell sequencing (PMID 30093597)
- HPGDS (hematopoietic prostaglandin D synthase): experiment (PMID 32754283); single-cell sequencing (PMID 30093597)
- IGHA1 (immunoglobulin heavy constant alpha 1): single-cell sequencing (PMID 30093597)
- IGKC (immunoglobulin kappa constant): single-cell sequencing (PMID 30093597)
- IGLC2 (immunoglobulin lambda constant 2): single-cell sequencing (PMID 30093597)
- IL33R (interleukin 33 receptor): single-cell sequencing (PMID 30093597)
- KIT (KIT proto-oncogene, receptor tyrosine kinase): experiment (PMID 30093597); single-cell sequencing (PMID 30093597)
- KRT1 (keratin 1): single-cell sequencing (PMID 30093597)
- LAPTM4A (lysosomal protein transmembrane 4 alpha): single-cell sequencing (PMID 30093597)
- LGALS12 (galectin 12): single-cell sequencing (PMID 30093597)
- LIF (LIF interleukin 6 family cytokine): single-cell sequencing (PMID 30093597)
- LMNA (lamin A/C): single-cell sequencing (PMID 30093597)
- LRRC75A (leucine rich repeat containing 75A): single-cell sequencing (PMID 30093597)
- LTC4S (leukotriene C4 synthase): single-cell sequencing (PMID 30093597)
- MAGEB2 (MAGE family member B2): single-cell sequencing (PMID 30093597)
- MAML1 (mastermind like transcriptional coactivator 1): single-cell sequencing (PMID 30093597)
- MAOB (monoamine oxidase B): single-cell sequencing (PMID 30093597)
- MBOAT7 (membrane bound acylglycerophosphatidylinositol O-acyltransferase MBOAT7): single-cell sequencing (PMID 30093597)
- MLPH (melanophilin): single-cell sequencing (PMID 30093597)
- MRNIP (MRN complex interacting protein): reported as C5orf45; single-cell sequencing (PMID 30093597)
- MS4A2 (membrane spanning 4-domains A2): experiment (PMID 32754283); single-cell sequencing (PMID 30093597)
- MT1F (metallothionein 1F): single-cell sequencing (PMID 30093597)
- NDEL1 (nudE neurodevelopment protein 1 like 1): single-cell sequencing (PMID 30093597)
- NDRG2 (NDRG family member 2): single-cell sequencing (PMID 30093597)
- NECAB2 (N-terminal EF-hand calcium binding protein 2): single-cell sequencing (PMID 30093597)
- NFKBIA (NFKB inhibitor alpha): single-cell sequencing (PMID 30093597)
- NFKBIZ (NFKB inhibitor zeta): single-cell sequencing (PMID 30093597)
- NSG1 (neuronal vesicle trafficking associated 1): single-cell sequencing (PMID 30093597)
- NTRK1 (neurotrophic receptor tyrosine kinase 1): single-cell sequencing (PMID 30093597)
- PAK1 (p21 (RAC1) activated kinase 1): single-cell sequencing (PMID 30093597)
- PGAP4 (post-GPI attachment to proteins GalNAc transferase 4): reported as TMEM246; single-cell sequencing (PMID 30093597)
- PIK3R6 (phosphoinositide-3-kinase regulatory subunit 6): single-cell sequencing (PMID 30093597)
- PLAAT5 (phospholipase A and acyltransferase 5): reported as HRASLS5; single-cell sequencing (PMID 30093597)
- PLGRKT (plasminogen receptor with a C-terminal lysine): single-cell sequencing (PMID 30093597)
- PMP22 (peripheral myelin protein 22): single-cell sequencing (PMID 30093597)
- PRDX6 (peroxiredoxin 6): single-cell sequencing (PMID 30093597)
- PTGS1 (prostaglandin-endoperoxide synthase 1): single-cell sequencing (PMID 30093597)
- PTGS2 (prostaglandin-endoperoxide synthase 2): single-cell sequencing (PMID 30093597)
- RAB34 (RAB34, member RAS oncogene family): single-cell sequencing (PMID 30093597)
- RGS13 (regulator of G protein signaling 13): single-cell sequencing (PMID 30093597)
- RHBDD2 (rhomboid domain containing 2): single-cell sequencing (PMID 30093597)
- RHEX (regulator of hemoglobinization and erythroid cell expansion): reported as C1orf186; single-cell sequencing (PMID 30093597)
- RHOH (ras homolog family member H): single-cell sequencing (PMID 30093597)
- RNF130 (ring finger protein 130): single-cell sequencing (PMID 30093597)
- RP1-276N6.2: single-cell sequencing (PMID 30093597)
- RP11-179A10.1: single-cell sequencing (PMID 30093597)
- RP11-307N16.6: single-cell sequencing (PMID 30093597)
- RP11-354E11.2: single-cell sequencing (PMID 30093597)
- RP11-501J20.5: single-cell sequencing (PMID 30093597)
- RP13-143G15.4: single-cell sequencing (PMID 30093597)
- SIGLEC8 (sialic acid binding Ig like lectin 8): single-cell sequencing (PMID 30093597)
- SLC18A2 (solute carrier family 18 member A2): experiment (PMID 30093597); single-cell sequencing (PMID 30093597)
- SLC45A3 (solute carrier family 45 member 3): single-cell sequencing (PMID 30093597)
- SMYD3 (SET and MYND domain containing 3): single-cell sequencing (PMID 30093597)
- STX3 (syntaxin 3): single-cell sequencing (PMID 30093597)
- STXBP6 (syntaxin binding protein 6): single-cell sequencing (PMID 30093597)
- SVOPL (SVOP like): single-cell sequencing (PMID 30093597)
- TAL1 (TAL bHLH transcription factor 1, erythroid differentiation factor): single-cell sequencing (PMID 30093597)
- TIMP3 (TIMP metallopeptidase inhibitor 3): single-cell sequencing (PMID 30093597)
- TMEM174 (transmembrane protein 174): single-cell sequencing (PMID 30093597)
- TMEM220-AS1 (TMEM220 antisense RNA 1): single-cell sequencing (PMID 30093597)
- TMEM233 (transmembrane protein 233): single-cell sequencing (PMID 30093597)
- TMOD1 (tropomodulin 1): single-cell sequencing (PMID 30093597)
- TPSAB1 (tryptase alpha/beta 1): experiment (PMID 32669324, 32754283); single-cell sequencing (PMID 30093597)
- TPSB2 (tryptase beta 2): experiment (PMID 32754283, 33568476); single-cell sequencing (PMID 30093597)
- TPSD1 (tryptase delta 1): single-cell sequencing (PMID 30093597)
- TSC22D1 (TSC22 domain family member 1): single-cell sequencing (PMID 30093597)
- TSPYL2 (TSPY like 2): single-cell sequencing (PMID 30093597)
- TTC39B (tetratricopeptide repeat domain 39B): single-cell sequencing (PMID 30093597)
- VWA5A (von Willebrand factor A domain containing 5A): single-cell sequencing (PMID 30093597)
- VWC2 (von Willebrand factor C domain containing 2): single-cell sequencing (PMID 30093597)
- XXbac-BPG13B8.10: single-cell sequencing (PMID 30093597)
